Organism: Homo sapiens
Source: DisGeNET, all sources
Class: Sign or Symptom

Score below 0.1, mostly text-mined (13):
- CCL17 (C-C motif chemokine ligand 17)
- CSF1 (colony stimulating factor 1)
- CSF3R (colony stimulating factor 3 receptor)
- IRF4 (interferon regulatory factor 4)
- OPRL1 (opioid related nociceptin receptor 1)
- OPRM1 (opioid receptor mu 1)
- PNOC (prepronociceptin)
- TNF (tumor necrosis factor)
- MBD2 (methyl-CpG binding domain protein 2)
- NOL3 (nucleolar protein 3)
- KDM6B (lysine demethylase 6B)
- NLN (neurolysin)
- OPN4 (opsin 4)

Disease: Arthritic pain
UMLS: C0857177
